Organism: Saccharomyces cerevisiae S288C
Source: Saccharomyces Genome Database phenotype annotations

Genes whose perturbation gives this phenotype (4):
- FAA3 (long-chain fatty acid-CoA ligase FAA3): null, classical genetics, restoration of growth by addition of exogenous fatty acids (myristate, palmitate or oleate) is unaff PMID:8027063
- NMT1 (glycylpeptide N-tetradecanoyltransferase NMT1): conditional, classical genetics, YPD with 500 μM palmitic acid | permissive temperature (24°C, able to grow at 24 deg C in the presence of cerulenin when palmitic acid is supplied in the growth m PMID:8416952
- FAA2 (medium-chain fatty acid-CoA ligase FAA2): null, classical genetics, restoration of growth by addition of exogenous fatty acids (myristate, palmitate or oleate) is unaff PMID:8027063
- FAA4 (long-chain fatty acid-CoA ligase FAA4): null, classical genetics, oleate (100 uM) PMID:11477098

Phenotype: resistance to chemicals: normal (cerulenin)
Parent terms: is a resistance to chemicals: normal
